# Congenital Epicanthus

Organism: Homo sapiens
Source: Harmonizome dataset DisGeNET Gene-Disease Associations
Set type: disease
Association: gene-disease associations curated from genetic association studies
Measurement: genetic association by data aggregation from genome-wide association and other genetic association studies

Genes (413):
SHANK3, DNMT3B, GNPTAB, TRRAP, CNOT1, LIG4, FANCD2, RAD51C, BPTF, HNRNPH2, AMER1, WAC, SEC24C, DNAJC21, FANCG, RECQL4, EIF2AK3, UBE2T, PTPN11, GTF2IRD1, EBP, HSD17B4, SKI, TCTN3, UBE3B,
SC5D, ACTG1, KCNMA1, ADAMTS2, GP1BB, FGFR2, IFT122, GNE, PRDM16, GJA1, DVL1, ALX4, FANCB, CDK10, COG8, ACTB, IFT80, DPF2, DYNC1H1, DLX4, KCNH1, PAH, GTF2I, REV3L, PAFAH1B1,
EEF1A2, MECP2, PIGL, XYLT1, RPL10, TBC1D24, ACOX1, PHF21A, ZNHIT3, CD96, SYT1, CLIP2, KAT6B, ARID1A, CPLX1, COMT, RHOBTB2, BLNK, RREB1, CCDC88A, MAP2K1, SNX14, COG6, HIRA, DHX30,
KAT6A, TWIST1, EXOSC9, CUL4B, ARVCF, CHRND, UQCC2, DYNC2I2, LRRC8A, RPS6KA3, NSDHL, SEPTIN9, FANCC, WDR19, TRIP12, PIGY, PALB2, EP300, ZBTB24, CNTNAP1, KCNJ8, PNPLA6, PQBP1, JMJD1C, SCN4A,
RET, QARS1, PUF60, GPC4, BMPER, MED12, UNC80, TAF1, FIBP, FANCE, FLI1, LMBRD1, ANK1, DHCR24, PHIP, GRIN2B, COL3A1, ATP6V0A2, KCNAB2, PDHX, PGAP2, KIAA0753, ARID2, WDR4, PEX11B,
ATP1A3, ATN1, HECW2, TOE1, TRIP13, TMEM237, SEMA5A, PEX14, HBA2, PPP2CA, SHROOM4, KMT2A, PIK3CB, PRMT7, PEX16, PIGO, CDCA7, RAF1, FANCM, KIF1A, SOS1, FZD2, SLC25A24, BUB3, PEX1,
ERCC4, LIMK1, SLC17A5, MLXIPL, TMCO1, XRCC4, FANCL, PEX2, UPF3B, MYMK, FGFRL1, ABCC9, IGLL1, INPP5E, CSPP1, B4GALT7, EZH2, GATA4, TFAP2A, NANS, FOXG1, PREPL, KDM6B, PEX3, CERT1,
MAPRE2, EBF3, AFF2, TPP1, MYH3, WNT5A, GTF2H5, FGFR1, CHD7, SHOC2, TRIO, MED25, RNF113A, RPS28, PIEZO2, COL18A1, CHRNA7, FGFR3, ZNF292, ALX3, PPP1CB, NOTCH2, ROR2, STAG2, ELN,
ERCC2, DHCR7, RERE, KCNQ1, PEX12, NSUN2, CTBP1, RFC2, FAT4, COL5A2, PUS7, CHRNG, GPC3, ZNF469, ALX1, HIC1, VPS33A, SLC3A1, ALG3, FANCI, TCF3, FLNA, HNRNPU, TPRKB, BRCA2,
SMC1A, SMARCB1, DYNC2LI1, SOX4, MAP2K2, MEGF8, TBX4, SEMA3E, ZIC4, GATAD2B, DDX11, CCBE1, DVL3, PEX26, FBXL4, CD79A, HBA1, PBX1, PLXND1, KIAA0586, PEX13, RIT1, BRAF, DCHS1, PRKAR1A,
CEP57, EFTUD2, BMP2, MPLKIP, SPRED1, NOTCH3, GJC2, IFT52, PIGV, CREBBP, MAB21L2, TBX2, MAN2B1, SALL4, FOXL2, COL11A1, AMACR, RYR1, RB1, DOCK3, SMARCA4, BRIP1, GREB1L, WDR73, SLX4,
CHD3, CHRNA1, GLIS3, TLK2, NAA10, MYCN, SMARCE1, NRAS, UBE3A, PMM2, CSNK2A1, BCL11A, SOX11, ASXL2, KIDINS220, RAB23, PEX10, ANKRD11, TUBB, NXN, WDR35, THOC6, CD79B, PIK3R1, NF1,
DIS3L2, TBX1, BUB1B, DPH1, OSGEP, ATRX, BRAT1, ALDH6A1, MAD2L2, ARID1B, PEX19, FANCF, TUBB3, TMEM216, ZBTB18, RPS23, PGAP3, CASK, PDE6D, LONP1, SPECC1L, IFT43, HRAS, PIGW, EXT2,
SNRPB, UFD1, EED, MAN1B1, HUWE1, NSD2, CPLANE1, PEX5, HIBCH, VEGFC, WNT7A, CDK13, SPART, OFD1, B9D2, ADAMTS3, BUB1, LETM1, RFWD3, GATA1, CAMK2A, SIM1, TBX22, ZNF148, TWIST2,
ADAT3, KRAS, FLT4, NELFA, GPC6, PIGN, CHAMP1, GABRD, PTCH2, DYNC2H1, SMARCC2, GTF2E2, PIK3CA, RSPRY1, BAZ1B, ADNP, SON, RAB3GAP2, NONO, PTCH1, TCF4, RAD51, SIN3A, FGF20, PDE4D,
COL1A1, ITGA8, FGD1, YWHAE, SOX18, FANCA, TRAPPC9, SRY, BRCA1, ALDOA, CHD4, FAM149B1, PLOD1, ERCC3, KANSL1, TCF20, DYNC2I1, SUFU, FLNC, AHI1, COL5A1, HELLS, TRAF7, PIK3C2A, TBL2,
HOXB1, XRCC2, CTNND2, AUTS2, KIF7, BCL11B, COL1A2, SLC26A2, NBAS, SOX5, PEX6, CBL, KIF11

Link: https://www.disgenet.org/browser/0/1/0/C0678230
